Organism: Mus musculus
Source: Gene Ontology annotations
Aspect: cellular component
Evidence codes: IBA biological aspect of ancestor; IEA electronic annotation; ISO sequence orthology

Genes annotated directly (4):
- Eno3 (enolase 3, beta muscle): part of, IEA; IBA
- Eno2 (enolase 2, gamma neuronal): part of, IEA; IBA; ISO
- Eno4 (enolase 4): part of, IEA; IBA
- Eno1 (enolase 1, alpha non-neuron): part of, IEA; IBA; ISO

GO term: phosphopyruvate hydratase complex
A multimeric enzyme complex, usually a dimer or an octamer, that catalyzes the conversion of 2-phospho-D-glycerate to phosphoenolpyruvate and water.
Identifier: GO:0000015
Synonyms: enolase complex
Parent terms: is a catalytic complex; part of cytosol
